FAM120B (Homo sapiens): relations recorded in curated interaction databases

FAM120B interacts with CCNF (BioGRID) [PMID 33729478, 36114006]; CFTR (IntAct) [PMID 36012204]; COP1 (IntAct/BioGRID) [PMID 28514442, 33961781]; CUL3 (IntAct/BioGRID) [PMID 21145461, 35563538]; DNAJA2 (BioGRID) [PMID 33961781]; DOK2 (IntAct/BioGRID) [PMID 28514442, 33961781]; DONSON (BioGRID) [PMID 33961781]; EGLN3 (IntAct/BioGRID) [PMID 26972000]; EPB41L5 (BioGRID) [PMID 33961781]; FAM133A (BioGRID) [PMID 33961781]; FEM1A (BioGRID) [PMID 33961781]; FLCN (IntAct/BioGRID) [PMID 28514442, 33961781]; GSTM3 (IntAct/BioGRID) [PMID 26186194, 28514442, 33961781]; HECW2 (BioGRID) [PMID 24163370]; HIF1AN (IntAct) [PMID 29426014]; IMPDH1 (IntAct/BioGRID) [PMID 28514442, 33961781]; ING2 (BioGRID) [PMID 33961781]; KCNIP4 (IntAct) [PMID 17353931]; LSP1 (BioGRID) [PMID 33961781]; MTPN (BioGRID) [PMID 33961781]; MYC (BioGRID) [PMID 29467282]; NEURL4 (IntAct) [PMID 29426014]; NXF2 (IntAct/BioGRID) [PMID 28514442, 33961781]; NXF2B (IntAct/BioGRID) [PMID 28514442, 33961781]; PLEKHA4 (BioGRID) [PMID 31091453].
FAM120B interacts with PRKN (BioGRID) [PMID 35256949]; PRMT1 (BioGRID) [PMID 34728620]; PXDN (BioGRID) [PMID 33961781]; RPL30 (IntAct/BioGRID) [PMID 21988832]; SETX (BioGRID) [PMID 29968717]; SPANXN4 (BioGRID) [PMID 33961781]; STN1 (BioGRID) [PMID 33961781]; SURF6 (BioGRID) [PMID 33961781]; TNFAIP6 (BioGRID) [PMID 33961781]; TRAF2 (IntAct/BioGRID) [PMID 16189514, 32296183]; TRIM67 (BioGRID) [PMID 36215168]; TROAP (BioGRID) [PMID 33961781]; TULP3 (BioGRID) [PMID 33187986]; WEE2-AS1 (BioGRID) [PMID 36168628].